list of differentially up-regulated genes from GM1 treated vs control pure cultured mouse astrocytes
Homo sapiens, Enrichr library Enrichr Users Contributed Lists 2020

Set type: gene lists contributed by users
Resource: https://maayanlab.cloud/Enrichr

Genes (149):
- FAM167B (family with sequence similarity 167 member B)
- HIGD1A (HIG1 hypoxia inducible domain family member 1A)
- CD34 (CD34 molecule)
- UBD (ubiquitin like modifier D)
- LPL (lipoprotein lipase)
- PCOLCE (procollagen C-endopeptidase enhancer)
- APOD (apolipoprotein D)
- F13A1 (coagulation factor XIII A chain)
- PGAM2 (phosphoglycerate mutase 2)
- AQP9 (aquaporin 9)
- COL12A1 (collagen type XII alpha 1 chain)
- MRC1 (mannose receptor C-type 1)
- RIN1 (Ras and Rab interactor 1)
- MVK (mevalonate kinase)
- CRIP1 (cysteine rich protein 1)
- FBLN1 (fibulin 1)
- FN1 (fibronectin 1)
- MTHFD1L (methylenetetrahydrofolate dehydrogenase (NADP+ dependent) 1 like)
- TM7SF2 (transmembrane 7 superfamily member 2)
- MOXD1 (monooxygenase DBH like 1)
- AK4P3 (adenylate kinase 4 pseudogene 3)
- CD300LF (CD300 molecule like family member f)
- COL6A1 (collagen type VI alpha 1 chain)
- CMKLR1 (chemerin chemokine-like receptor 1)
- UBA52 (ubiquitin A-52 residue ribosomal protein fusion product 1)
- FAM162A (family with sequence similarity 162 member A)
- POLRMT (RNA polymerase mitochondrial)
- EGLN3 (egl-9 family hypoxia inducible factor 3)
- NPY1R (neuropeptide Y receptor Y1)
- SLC14A2 (solute carrier family 14 member 2)
- CHAC1 (ChaC glutathione specific gamma-glutamylcyclotransferase 1)
- COL14A1 (collagen type XIV alpha 1 chain)
- FHL2 (four and a half LIM domains 2)
- RAB33A (RAB33A, member RAS oncogene family)
- GALNT12 (polypeptide N-acetylgalactosaminyltransferase 12)
- ADGRG5 (adhesion G protein-coupled receptor G5)
- DANCR (differentiation antagonizing non-protein coding RNA)
- CRYM (crystallin mu)
- COL3A1 (collagen type III alpha 1 chain)
- LUM (lumican)
- CRIP3 (cysteine rich protein 3)
- ITGBL1 (integrin subunit beta like 1)
- CLDN11 (claudin 11)
- MMP2 (matrix metallopeptidase 2)
- TCEA2 (transcription elongation factor A2)
- PTGS1 (prostaglandin-endoperoxide synthase 1)
- PDGFB (platelet derived growth factor subunit B)
- LOX (lysyl oxidase)
- MAP3K7CL (MAP3K7 C-terminal like)
- GPNMB (glycoprotein nmb)
- ACTA2 (actin alpha 2, smooth muscle)
- TAGLN (transgelin)
- TMEM121 (transmembrane protein 121)
- IFITM3 (interferon induced transmembrane protein 3)
- COL1A2 (collagen type I alpha 2 chain)
- MFAP5 (microfibril associated protein 5)
- CDKN1C (cyclin dependent kinase inhibitor 1C)
- GPC3 (glypican 3)
- TGM1 (transglutaminase 1)
- LDHA (lactate dehydrogenase A)
- MAG (myelin associated glycoprotein)
- NNMT (nicotinamide N-methyltransferase)
- PARVG (parvin gamma)
- MLXIPL (MLX interacting protein like)
- DCN (decorin)
- MBP (myelin basic protein)
- TRIB3 (tribbles pseudokinase 3)
- AQP1 (aquaporin 1 (Colton blood group))
- RPLP1 (ribosomal protein lateral stalk subunit P1)
- SPP1 (secreted phosphoprotein 1)
- ALOX5 (arachidonate 5-lipoxygenase)
- GDF15 (growth differentiation factor 15)
- CXCL6 (C-X-C motif chemokine ligand 6)
- MGP (matrix Gla protein)
- COL6A2 (collagen type VI alpha 2 chain)
- SLC7A3 (solute carrier family 7 member 3)
- NSDHL (NAD(P) dependent 3-beta-hydroxysteroid dehydrogenase NSDHL)
- B3GNT7 (UDP-GlcNAc:betaGal beta-1,3-N-acetylglucosaminyltransferase 7)
- AK4 (adenylate kinase 4)
- LDLR (low density lipoprotein receptor)
- TNNI2 (troponin I2, fast skeletal type)
- PLAU (plasminogen activator, urokinase)
- PLAUR (plasminogen activator, urokinase receptor)
- CXCL5 (C-X-C motif chemokine ligand 5)
- REG3G (regenerating family member 3 gamma)
- TPI1 (triosephosphate isomerase 1)
- SNCB (synuclein beta)
- LGI3 (leucine rich repeat LGI family member 3)
- MFSD2A (MFSD2 lysolipid transporter A, lysophospholipid)
- LSS (lanosterol synthase)
- P2RY13 (purinergic receptor P2Y13)
- CH25H (cholesterol 25-hydroxylase)
- STC2 (stanniocalcin 2)
- COX4I2 (cytochrome c oxidase subunit 4I2)
- CASQ2 (calsequestrin 2)
- NPAS1 (neuronal PAS domain protein 1)
- MIF (macrophage migration inhibitory factor)
- PFKL (phosphofructokinase, liver type)
- KRT18 (keratin 18)
- RNASE4 (ribonuclease A family member 4)
- RASAL3 (RAS protein activator like 3)
- PCK2 (phosphoenolpyruvate carboxykinase 2, mitochondrial)
- LEPR (leptin receptor)
- CTSK (cathepsin K)
- CTH (cystathionine gamma-lyase)
- EPYC (epiphycan)
- PGK1 (phosphoglycerate kinase 1)
- CTSE (cathepsin E)
- HCST (hematopoietic cell signal transducer)
- PCYT2 (phosphate cytidylyltransferase 2, ethanolamine)
- ALDOC (aldolase, fructose-bisphosphate C)
- ITIH2 (inter-alpha-trypsin inhibitor heavy chain 2)
- HMGCS2 (3-hydroxy-3-methylglutaryl-CoA synthase 2)
- DNASE1L2 (deoxyribonuclease 1 like 2)
- IFITM1 (interferon induced transmembrane protein 1)
- IGFBP6 (insulin like growth factor binding protein 6)
- IGF2 (insulin like growth factor 2)
- HAAO (3-hydroxyanthranilate 3,4-dioxygenase)
- TREM2 (triggering receptor expressed on myeloid cells 2)
- RPL37 (ribosomal protein L37)
- NGFR (nerve growth factor receptor)
- NT5DC2 (5'-nucleotidase domain containing 2)
- CFH (complement factor H)
- RPL30 (ribosomal protein L30)
- STMN2 (stathmin 2)
- PDK1 (pyruvate dehydrogenase kinase 1)
- SAG (S-antigen visual arrestin)
- EIF4EBP1 (eukaryotic translation initiation factor 4E binding protein 1)
- POSTN (periostin)
- PSAT1 (phosphoserine aminotransferase 1)
- COL1A1 (collagen type I alpha 1 chain)
- CD68 (CD68 molecule)
- VWA1 (von Willebrand factor A domain containing 1)
- CX3CR1 (C-X3-C motif chemokine receptor 1)
- SRPK3 (SRSF protein kinase 3)
- SNHG8 (small nucleolar RNA host gene 8)
- ADM2 (adrenomedullin 2)
- EYA2 (EYA transcriptional coactivator and phosphatase 2)
- TBXAS1 (thromboxane A synthase 1)
- GPRC5D (G protein-coupled receptor class C group 5 member D)
- FDPS (farnesyl diphosphate synthase)
- TMEM119 (transmembrane protein 119)
- SFRP4 (secreted frizzled related protein 4)
- MMP12 (matrix metallopeptidase 12)
- SMOC2 (SPARC related modular calcium binding 2)
- IGF1 (insulin like growth factor 1)
- NID1 (nidogen 1)
- MGARP (mitochondria localized glutamic acid rich protein)
- TREM1 (triggering receptor expressed on myeloid cells 1)
